microRNA set: Regulation of actin cytoskeleton (part 2 of 2)
Species: Homo sapiens
Database: miEAA, KEGG mature

microRNAs, continued:
hsa-miR-4728-5p, hsa-miR-4729, hsa-miR-4731-3p, hsa-miR-4731-5p, hsa-miR-4732-3p, hsa-miR-4732-5p, hsa-miR-4733-3p, hsa-miR-4733-5p, hsa-miR-4734, hsa-miR-4735-3p, hsa-miR-4735-5p, hsa-miR-4736, hsa-miR-4739, hsa-miR-4740-3p, hsa-miR-4740-5p, hsa-miR-4741, hsa-miR-4742-3p, hsa-miR-4744, hsa-miR-4745-3p, hsa-miR-4745-5p, hsa-miR-4747-5p, hsa-miR-4748, hsa-miR-4749-5p, hsa-miR-4750-3p, hsa-miR-4751,
hsa-miR-4753-3p, hsa-miR-4753-5p, hsa-miR-4755-3p, hsa-miR-4755-5p, hsa-miR-4756-5p, hsa-miR-4757-3p, hsa-miR-4757-5p, hsa-miR-4758-3p, hsa-miR-4758-5p, hsa-miR-4761-3p, hsa-miR-4761-5p, hsa-miR-4762-3p, hsa-miR-4762-5p, hsa-miR-4763-3p, hsa-miR-4764-3p, hsa-miR-4764-5p, hsa-miR-4766-5p, hsa-miR-4768-3p, hsa-miR-4768-5p, hsa-miR-4769-3p, hsa-miR-4769-5p, hsa-miR-4770, hsa-miR-4772-3p, hsa-miR-4772-5p, hsa-miR-4773,
hsa-miR-4774-3p, hsa-miR-4774-5p, hsa-miR-4775, hsa-miR-4776-3p, hsa-miR-4777-5p, hsa-miR-4778-3p, hsa-miR-4778-5p, hsa-miR-4779, hsa-miR-4780, hsa-miR-4781-3p, hsa-miR-4782-3p, hsa-miR-4784, hsa-miR-4786-5p, hsa-miR-4787-5p, hsa-miR-4789-3p, hsa-miR-4789-5p, hsa-miR-4790-3p, hsa-miR-4793-3p, hsa-miR-4793-5p, hsa-miR-4795-5p, hsa-miR-4796-3p, hsa-miR-4797-5p, hsa-miR-4799-3p, hsa-miR-4799-5p, hsa-miR-4801,
hsa-miR-4802-3p, hsa-miR-4802-5p, hsa-miR-4804-3p, hsa-miR-483-3p, hsa-miR-483-5p, hsa-miR-484, hsa-miR-485-5p, hsa-miR-486-3p, hsa-miR-486-5p, hsa-miR-487a-3p, hsa-miR-487b-3p, hsa-miR-488-3p, hsa-miR-489-3p, hsa-miR-490-3p, hsa-miR-490-5p, hsa-miR-491-3p, hsa-miR-491-5p, hsa-miR-492, hsa-miR-493-3p, hsa-miR-493-5p, hsa-miR-494-3p, hsa-miR-494-5p, hsa-miR-495-3p, hsa-miR-495-5p, hsa-miR-496,
hsa-miR-497-3p, hsa-miR-497-5p, hsa-miR-498-5p, hsa-miR-4999-5p, hsa-miR-499a-3p, hsa-miR-499a-5p, hsa-miR-499b-3p, hsa-miR-5000-3p, hsa-miR-5000-5p, hsa-miR-5001-3p, hsa-miR-5001-5p, hsa-miR-5002-3p, hsa-miR-5002-5p, hsa-miR-5003-3p, hsa-miR-5003-5p, hsa-miR-5004-3p, hsa-miR-5006-3p, hsa-miR-5006-5p, hsa-miR-5007-3p, hsa-miR-5007-5p, hsa-miR-5008-5p, hsa-miR-500a-3p, hsa-miR-500a-5p, hsa-miR-500b-3p, hsa-miR-501-3p,
hsa-miR-501-5p, hsa-miR-5010-3p, hsa-miR-5010-5p, hsa-miR-5011-5p, hsa-miR-502-3p, hsa-miR-502-5p, hsa-miR-503-5p, hsa-miR-504-3p, hsa-miR-504-5p, hsa-miR-5047, hsa-miR-505-3p, hsa-miR-505-5p, hsa-miR-506-3p, hsa-miR-506-5p, hsa-miR-507, hsa-miR-508-3p, hsa-miR-508-5p, hsa-miR-5087, hsa-miR-5088-3p, hsa-miR-5089-3p, hsa-miR-5089-5p, hsa-miR-509-3-5p, hsa-miR-509-3p, hsa-miR-509-5p, hsa-miR-5091,
hsa-miR-5093, hsa-miR-5094, hsa-miR-510-3p, hsa-miR-510-5p, hsa-miR-5100, hsa-miR-511-3p, hsa-miR-511-5p, hsa-miR-512-3p, hsa-miR-512-5p, hsa-miR-513a-3p, hsa-miR-513a-5p, hsa-miR-513b-3p, hsa-miR-513b-5p, hsa-miR-513c-3p, hsa-miR-513c-5p, hsa-miR-514a-3p, hsa-miR-514a-5p, hsa-miR-514b-3p, hsa-miR-514b-5p, hsa-miR-515-3p, hsa-miR-515-5p, hsa-miR-516a-3p, hsa-miR-516b-3p, hsa-miR-517-5p, hsa-miR-5186,
hsa-miR-5188, hsa-miR-5189-5p, hsa-miR-518a-5p, hsa-miR-518c-5p, hsa-miR-518d-5p, hsa-miR-518e-5p, hsa-miR-518f-5p, hsa-miR-5190, hsa-miR-5192, hsa-miR-5193, hsa-miR-5194, hsa-miR-5195-3p, hsa-miR-5196-3p, hsa-miR-5196-5p, hsa-miR-5197-3p, hsa-miR-5197-5p, hsa-miR-519a-3p, hsa-miR-519a-5p, hsa-miR-519b-3p, hsa-miR-519b-5p, hsa-miR-519c-3p, hsa-miR-519c-5p, hsa-miR-519d-3p, hsa-miR-519d-5p, hsa-miR-519e-3p,
hsa-miR-519e-5p, hsa-miR-520a-3p, hsa-miR-520a-5p, hsa-miR-520b-3p, hsa-miR-520c-3p, hsa-miR-520c-5p, hsa-miR-520d-3p, hsa-miR-520d-5p, hsa-miR-520e-3p, hsa-miR-520f-3p, hsa-miR-520f-5p, hsa-miR-520g-3p, hsa-miR-520g-5p, hsa-miR-520h, hsa-miR-521, hsa-miR-522-3p, hsa-miR-522-5p, hsa-miR-523-5p, hsa-miR-524-3p, hsa-miR-524-5p, hsa-miR-525-3p, hsa-miR-525-5p, hsa-miR-526a-5p, hsa-miR-526b-3p, hsa-miR-526b-5p,
hsa-miR-527, hsa-miR-532-3p, hsa-miR-539-3p, hsa-miR-539-5p, hsa-miR-541-3p, hsa-miR-541-5p, hsa-miR-542-3p, hsa-miR-542-5p, hsa-miR-543, hsa-miR-544a, hsa-miR-544b, hsa-miR-545-3p, hsa-miR-545-5p, hsa-miR-548a-3p, hsa-miR-548a-5p, hsa-miR-548aa, hsa-miR-548ab, hsa-miR-548ac, hsa-miR-548ad-5p, hsa-miR-548ae-3p, hsa-miR-548ae-5p, hsa-miR-548ah-3p, hsa-miR-548ah-5p, hsa-miR-548aj-3p, hsa-miR-548aj-5p,
hsa-miR-548ak, hsa-miR-548al, hsa-miR-548am-3p, hsa-miR-548am-5p, hsa-miR-548an, hsa-miR-548ao-5p, hsa-miR-548ap-3p, hsa-miR-548ap-5p, hsa-miR-548aq-3p, hsa-miR-548aq-5p, hsa-miR-548ar-3p, hsa-miR-548ar-5p, hsa-miR-548as-3p, hsa-miR-548as-5p, hsa-miR-548at-3p, hsa-miR-548at-5p, hsa-miR-548au-5p, hsa-miR-548av-3p, hsa-miR-548av-5p, hsa-miR-548aw, hsa-miR-548ax, hsa-miR-548ay-3p, hsa-miR-548ay-5p, hsa-miR-548az-3p, hsa-miR-548az-5p,
hsa-miR-548b-3p, hsa-miR-548b-5p, hsa-miR-548bb-3p, hsa-miR-548bb-5p, hsa-miR-548c-3p, hsa-miR-548c-5p, hsa-miR-548d-3p, hsa-miR-548d-5p, hsa-miR-548e-3p, hsa-miR-548e-5p, hsa-miR-548f-3p, hsa-miR-548f-5p, hsa-miR-548g-3p, hsa-miR-548g-5p, hsa-miR-548h-3p, hsa-miR-548h-5p, hsa-miR-548i, hsa-miR-548j-3p, hsa-miR-548j-5p, hsa-miR-548k, hsa-miR-548l, hsa-miR-548n, hsa-miR-548o-3p, hsa-miR-548o-5p, hsa-miR-548p,
hsa-miR-548s, hsa-miR-548t-3p, hsa-miR-548t-5p, hsa-miR-548u, hsa-miR-548w, hsa-miR-548x-3p, hsa-miR-548x-5p, hsa-miR-548y, hsa-miR-548z, hsa-miR-549a-3p, hsa-miR-550a-3p, hsa-miR-552-3p, hsa-miR-552-5p, hsa-miR-556-3p, hsa-miR-557, hsa-miR-5571-5p, hsa-miR-5572, hsa-miR-558, hsa-miR-5580-3p, hsa-miR-5581-3p, hsa-miR-5581-5p, hsa-miR-5582-3p, hsa-miR-5582-5p, hsa-miR-5583-3p, hsa-miR-5583-5p,
hsa-miR-5584-3p, hsa-miR-5584-5p, hsa-miR-5585-3p, hsa-miR-5585-5p, hsa-miR-5586-3p, hsa-miR-5586-5p, hsa-miR-5587-3p, hsa-miR-5587-5p, hsa-miR-5588-5p, hsa-miR-5589-3p, hsa-miR-5589-5p, hsa-miR-559, hsa-miR-5590-3p, hsa-miR-5590-5p, hsa-miR-5591-3p, hsa-miR-5591-5p, hsa-miR-561-3p, hsa-miR-561-5p, hsa-miR-562, hsa-miR-563, hsa-miR-564, hsa-miR-567, hsa-miR-568, hsa-miR-5680, hsa-miR-5681a,
hsa-miR-5681b, hsa-miR-5683, hsa-miR-5684, hsa-miR-5685, hsa-miR-5687, hsa-miR-5688, hsa-miR-569, hsa-miR-5690, hsa-miR-5691, hsa-miR-5692a, hsa-miR-5692b, hsa-miR-5692c, hsa-miR-5693, hsa-miR-5694, hsa-miR-5695, hsa-miR-5696, hsa-miR-5697, hsa-miR-5698, hsa-miR-5699-3p, hsa-miR-570-3p, hsa-miR-5700, hsa-miR-5701, hsa-miR-5702, hsa-miR-5703, hsa-miR-5705,
hsa-miR-571, hsa-miR-573, hsa-miR-574-3p, hsa-miR-574-5p, hsa-miR-576-3p, hsa-miR-576-5p, hsa-miR-577, hsa-miR-5787, hsa-miR-579-3p, hsa-miR-580-3p, hsa-miR-580-5p, hsa-miR-582-3p, hsa-miR-582-5p, hsa-miR-583, hsa-miR-584-3p, hsa-miR-584-5p, hsa-miR-585-3p, hsa-miR-586, hsa-miR-587, hsa-miR-588, hsa-miR-589-3p, hsa-miR-589-5p, hsa-miR-590-3p, hsa-miR-590-5p, hsa-miR-592,
hsa-miR-593-3p, hsa-miR-595, hsa-miR-596, hsa-miR-597-3p, hsa-miR-597-5p, hsa-miR-598-3p, hsa-miR-599, hsa-miR-600, hsa-miR-603, hsa-miR-605-3p, hsa-miR-605-5p, hsa-miR-6069, hsa-miR-607, hsa-miR-6072, hsa-miR-6073, hsa-miR-6074, hsa-miR-6077, hsa-miR-6078, hsa-miR-6079, hsa-miR-608, hsa-miR-6081, hsa-miR-6083, hsa-miR-6084, hsa-miR-6085, hsa-miR-6086,
hsa-miR-6088, hsa-miR-6089, hsa-miR-6090, hsa-miR-612, hsa-miR-6124, hsa-miR-6126, hsa-miR-6127, hsa-miR-6128, hsa-miR-6129, hsa-miR-613, hsa-miR-6130, hsa-miR-6131, hsa-miR-6132, hsa-miR-6133, hsa-miR-6134, hsa-miR-615-3p, hsa-miR-615-5p, hsa-miR-616-3p, hsa-miR-616-5p, hsa-miR-6165, hsa-miR-618, hsa-miR-619-3p, hsa-miR-619-5p, hsa-miR-620, hsa-miR-621,
hsa-miR-622, hsa-miR-623, hsa-miR-624-3p, hsa-miR-624-5p, hsa-miR-625-3p, hsa-miR-625-5p, hsa-miR-626, hsa-miR-627-3p, hsa-miR-628-5p, hsa-miR-629-3p, hsa-miR-630, hsa-miR-631, hsa-miR-634, hsa-miR-636, hsa-miR-637, hsa-miR-640, hsa-miR-641, hsa-miR-642a-3p, hsa-miR-642a-5p, hsa-miR-642b-3p, hsa-miR-642b-5p, hsa-miR-644a, hsa-miR-645, hsa-miR-646, hsa-miR-647,
hsa-miR-648, hsa-miR-649, hsa-miR-6499-3p, hsa-miR-6499-5p, hsa-miR-650, hsa-miR-6500-3p, hsa-miR-6500-5p, hsa-miR-6501-3p, hsa-miR-6501-5p, hsa-miR-6502-3p, hsa-miR-6502-5p, hsa-miR-6503-3p, hsa-miR-6504-3p, hsa-miR-6505-5p, hsa-miR-6506-5p, hsa-miR-6507-3p, hsa-miR-6507-5p, hsa-miR-6508-3p, hsa-miR-6509-5p, hsa-miR-651-3p, hsa-miR-651-5p, hsa-miR-6510-3p, hsa-miR-6510-5p, hsa-miR-6511a-3p, hsa-miR-6511a-5p,
hsa-miR-6511b-3p, hsa-miR-6511b-5p, hsa-miR-6512-3p, hsa-miR-6512-5p, hsa-miR-6513-3p, hsa-miR-6513-5p, hsa-miR-6515-3p, hsa-miR-6515-5p, hsa-miR-6516-3p, hsa-miR-6516-5p, hsa-miR-652-3p, hsa-miR-652-5p, hsa-miR-654-3p, hsa-miR-654-5p, hsa-miR-655-3p, hsa-miR-655-5p, hsa-miR-656-3p, hsa-miR-656-5p, hsa-miR-657, hsa-miR-658, hsa-miR-659-3p, hsa-miR-660-3p, hsa-miR-660-5p, hsa-miR-661, hsa-miR-662,
hsa-miR-663a, hsa-miR-664b-3p, hsa-miR-664b-5p, hsa-miR-665, hsa-miR-668-3p, hsa-miR-670-3p, hsa-miR-670-5p, hsa-miR-671-3p, hsa-miR-671-5p, hsa-miR-6715a-3p, hsa-miR-6715b-3p, hsa-miR-6716-5p, hsa-miR-6719-3p, hsa-miR-6720-3p, hsa-miR-6720-5p, hsa-miR-6721-5p, hsa-miR-6722-3p, hsa-miR-6726-5p, hsa-miR-6727-3p, hsa-miR-6727-5p, hsa-miR-6728-3p, hsa-miR-6728-5p, hsa-miR-6729-3p, hsa-miR-6730-3p, hsa-miR-6730-5p,
hsa-miR-6731-5p, hsa-miR-6732-5p, hsa-miR-6733-3p, hsa-miR-6733-5p, hsa-miR-6734-3p, hsa-miR-6734-5p, hsa-miR-6736-3p, hsa-miR-6736-5p, hsa-miR-6737-5p, hsa-miR-6738-3p, hsa-miR-6738-5p, hsa-miR-6739-3p, hsa-miR-6739-5p, hsa-miR-6740-3p, hsa-miR-6741-3p, hsa-miR-6742-3p, hsa-miR-6742-5p, hsa-miR-6743-3p, hsa-miR-6743-5p, hsa-miR-6744-3p, hsa-miR-6744-5p, hsa-miR-6745, hsa-miR-6746-5p, hsa-miR-6747-3p, hsa-miR-6747-5p,
hsa-miR-6748-3p, hsa-miR-6748-5p, hsa-miR-6749-3p, hsa-miR-675-3p, hsa-miR-675-5p, hsa-miR-6750-5p, hsa-miR-6751-3p, hsa-miR-6751-5p, hsa-miR-6752-3p, hsa-miR-6752-5p, hsa-miR-6753-5p, hsa-miR-6754-3p, hsa-miR-6754-5p, hsa-miR-6755-3p, hsa-miR-6756-3p, hsa-miR-6756-5p, hsa-miR-6757-5p, hsa-miR-6758-3p, hsa-miR-6758-5p, hsa-miR-6759-3p, hsa-miR-676-3p, hsa-miR-676-5p, hsa-miR-6760-5p, hsa-miR-6761-5p, hsa-miR-6762-3p,
hsa-miR-6762-5p, hsa-miR-6763-3p, hsa-miR-6763-5p, hsa-miR-6764-3p, hsa-miR-6764-5p, hsa-miR-6765-3p, hsa-miR-6765-5p, hsa-miR-6766-3p, hsa-miR-6766-5p, hsa-miR-6768-3p, hsa-miR-6768-5p, hsa-miR-6769a-5p, hsa-miR-6769b-3p, hsa-miR-6769b-5p, hsa-miR-6770-3p, hsa-miR-6770-5p, hsa-miR-6771-3p, hsa-miR-6771-5p, hsa-miR-6772-3p, hsa-miR-6772-5p, hsa-miR-6773-3p, hsa-miR-6774-3p, hsa-miR-6777-3p, hsa-miR-6778-3p, hsa-miR-6778-5p,
hsa-miR-6779-3p, hsa-miR-6779-5p, hsa-miR-6780a-3p, hsa-miR-6780a-5p, hsa-miR-6780b-3p, hsa-miR-6780b-5p, hsa-miR-6781-5p, hsa-miR-6782-3p, hsa-miR-6782-5p, hsa-miR-6783-3p, hsa-miR-6783-5p, hsa-miR-6784-5p, hsa-miR-6785-3p, hsa-miR-6785-5p, hsa-miR-6786-3p, hsa-miR-6786-5p, hsa-miR-6787-3p, hsa-miR-6787-5p, hsa-miR-6788-5p, hsa-miR-6789-3p, hsa-miR-6789-5p, hsa-miR-6790-3p, hsa-miR-6790-5p, hsa-miR-6791-3p, hsa-miR-6791-5p,
hsa-miR-6792-3p, hsa-miR-6793-3p, hsa-miR-6794-3p, hsa-miR-6794-5p, hsa-miR-6795-3p, hsa-miR-6796-3p, hsa-miR-6796-5p, hsa-miR-6797-5p, hsa-miR-6798-5p, hsa-miR-6799-3p, hsa-miR-6799-5p, hsa-miR-6800-3p, hsa-miR-6800-5p, hsa-miR-6801-3p, hsa-miR-6802-5p, hsa-miR-6803-5p, hsa-miR-6804-3p, hsa-miR-6804-5p, hsa-miR-6805-3p, hsa-miR-6805-5p, hsa-miR-6806-3p, hsa-miR-6807-3p, hsa-miR-6807-5p, hsa-miR-6808-3p, hsa-miR-6808-5p,
hsa-miR-6809-3p, hsa-miR-6810-3p, hsa-miR-6810-5p, hsa-miR-6811-5p, hsa-miR-6812-3p, hsa-miR-6812-5p, hsa-miR-6813-3p, hsa-miR-6813-5p, hsa-miR-6814-5p, hsa-miR-6815-3p, hsa-miR-6815-5p, hsa-miR-6816-3p, hsa-miR-6817-3p, hsa-miR-6817-5p, hsa-miR-6818-3p, hsa-miR-6818-5p, hsa-miR-6819-3p, hsa-miR-6819-5p, hsa-miR-6821-3p, hsa-miR-6821-5p, hsa-miR-6822-3p, hsa-miR-6822-5p, hsa-miR-6823-3p, hsa-miR-6823-5p, hsa-miR-6824-3p,
hsa-miR-6824-5p, hsa-miR-6825-5p, hsa-miR-6826-3p, hsa-miR-6826-5p, hsa-miR-6827-3p, hsa-miR-6827-5p, hsa-miR-6828-3p, hsa-miR-6828-5p, hsa-miR-6829-3p, hsa-miR-6829-5p, hsa-miR-6830-3p, hsa-miR-6830-5p, hsa-miR-6831-5p, hsa-miR-6832-3p, hsa-miR-6832-5p, hsa-miR-6833-3p, hsa-miR-6833-5p, hsa-miR-6834-5p, hsa-miR-6835-3p, hsa-miR-6836-3p, hsa-miR-6836-5p, hsa-miR-6837-3p, hsa-miR-6837-5p, hsa-miR-6838-5p, hsa-miR-6839-5p,
hsa-miR-6840-3p, hsa-miR-6840-5p, hsa-miR-6841-3p, hsa-miR-6842-3p, hsa-miR-6842-5p, hsa-miR-6843-3p, hsa-miR-6844, hsa-miR-6845-3p, hsa-miR-6845-5p, hsa-miR-6846-3p, hsa-miR-6846-5p, hsa-miR-6847-5p, hsa-miR-6848-3p, hsa-miR-6848-5p, hsa-miR-6849-3p, hsa-miR-6851-5p, hsa-miR-6852-3p, hsa-miR-6852-5p, hsa-miR-6853-3p, hsa-miR-6853-5p, hsa-miR-6854-3p, hsa-miR-6855-3p, hsa-miR-6855-5p, hsa-miR-6856-3p, hsa-miR-6856-5p,
hsa-miR-6857-3p, hsa-miR-6857-5p, hsa-miR-6858-3p, hsa-miR-6858-5p, hsa-miR-6859-3p, hsa-miR-6859-5p, hsa-miR-6860, hsa-miR-6861-3p, hsa-miR-6862-5p, hsa-miR-6864-3p, hsa-miR-6864-5p, hsa-miR-6865-3p, hsa-miR-6865-5p, hsa-miR-6866-3p, hsa-miR-6866-5p, hsa-miR-6867-3p, hsa-miR-6867-5p, hsa-miR-6868-3p, hsa-miR-6868-5p, hsa-miR-6869-5p, hsa-miR-6870-3p, hsa-miR-6870-5p, hsa-miR-6871-3p, hsa-miR-6871-5p, hsa-miR-6872-3p,
hsa-miR-6873-3p, hsa-miR-6873-5p, hsa-miR-6874-3p, hsa-miR-6875-3p, hsa-miR-6875-5p, hsa-miR-6876-3p, hsa-miR-6876-5p, hsa-miR-6877-3p, hsa-miR-6877-5p, hsa-miR-6878-3p, hsa-miR-6878-5p, hsa-miR-6879-3p, hsa-miR-6880-5p, hsa-miR-6881-3p, hsa-miR-6881-5p, hsa-miR-6882-5p, hsa-miR-6883-3p, hsa-miR-6883-5p, hsa-miR-6884-5p, hsa-miR-6885-3p, hsa-miR-6886-3p, hsa-miR-6887-3p, hsa-miR-6888-5p, hsa-miR-6890-3p, hsa-miR-6890-5p,
hsa-miR-6891-3p, hsa-miR-6891-5p, hsa-miR-6892-3p, hsa-miR-6893-3p, hsa-miR-6893-5p, hsa-miR-6894-5p, hsa-miR-6895-3p, hsa-miR-6895-5p, hsa-miR-7-1-3p, hsa-miR-7-2-3p, hsa-miR-7-5p, hsa-miR-708-3p, hsa-miR-708-5p, hsa-miR-7106-3p, hsa-miR-7106-5p, hsa-miR-7107-5p, hsa-miR-7108-3p, hsa-miR-7109-3p, hsa-miR-7109-5p, hsa-miR-7110-3p, hsa-miR-7110-5p, hsa-miR-7111-3p, hsa-miR-7111-5p, hsa-miR-7112-5p, hsa-miR-7113-3p,
hsa-miR-7113-5p, hsa-miR-7114-3p, hsa-miR-7114-5p, hsa-miR-7150, hsa-miR-7151-3p, hsa-miR-7151-5p, hsa-miR-7152-3p, hsa-miR-7152-5p, hsa-miR-7153-5p, hsa-miR-7154-3p, hsa-miR-7155-3p, hsa-miR-7155-5p, hsa-miR-7156-3p, hsa-miR-7156-5p, hsa-miR-7157-5p, hsa-miR-7158-3p, hsa-miR-7158-5p, hsa-miR-7159-5p, hsa-miR-7160-5p, hsa-miR-7161-5p, hsa-miR-7162-3p, hsa-miR-7162-5p, hsa-miR-744-3p, hsa-miR-744-5p, hsa-miR-7515,
hsa-miR-758-5p, hsa-miR-759, hsa-miR-760, hsa-miR-761, hsa-miR-762, hsa-miR-764, hsa-miR-765, hsa-miR-766-3p, hsa-miR-766-5p, hsa-miR-767-3p, hsa-miR-767-5p, hsa-miR-769-3p, hsa-miR-769-5p, hsa-miR-7703, hsa-miR-7704, hsa-miR-7705, hsa-miR-7706, hsa-miR-7843-3p, hsa-miR-7845-5p, hsa-miR-7846-3p, hsa-miR-7847-3p, hsa-miR-7848-3p, hsa-miR-7851-3p, hsa-miR-7852-3p, hsa-miR-7853-5p,
hsa-miR-7854-3p, hsa-miR-7856-5p, hsa-miR-7973, hsa-miR-7976, hsa-miR-7977, hsa-miR-7978, hsa-miR-8054, hsa-miR-8055, hsa-miR-8057, hsa-miR-8059, hsa-miR-8062, hsa-miR-8063, hsa-miR-8064, hsa-miR-8065, hsa-miR-8068, hsa-miR-8069, hsa-miR-8070, hsa-miR-8071, hsa-miR-8072, hsa-miR-8073, hsa-miR-8075, hsa-miR-8076, hsa-miR-8077, hsa-miR-8080, hsa-miR-8082,
hsa-miR-8084, hsa-miR-8085, hsa-miR-8086, hsa-miR-8087, hsa-miR-8485, hsa-miR-873-3p, hsa-miR-873-5p, hsa-miR-874-5p, hsa-miR-875-3p, hsa-miR-875-5p, hsa-miR-876-3p, hsa-miR-876-5p, hsa-miR-877-3p, hsa-miR-877-5p, hsa-miR-885-3p, hsa-miR-885-5p, hsa-miR-887-5p, hsa-miR-888-5p, hsa-miR-889-3p, hsa-miR-890, hsa-miR-891a-3p, hsa-miR-891b, hsa-miR-892b, hsa-miR-892c-5p, hsa-miR-9-3p,
hsa-miR-9-5p, hsa-miR-920, hsa-miR-921, hsa-miR-922, hsa-miR-924, hsa-miR-92a-1-5p, hsa-miR-92a-2-5p, hsa-miR-92a-3p, hsa-miR-92b-3p, hsa-miR-92b-5p, hsa-miR-93-3p, hsa-miR-93-5p, hsa-miR-935, hsa-miR-936, hsa-miR-937-5p, hsa-miR-938, hsa-miR-939-3p, hsa-miR-939-5p, hsa-miR-940, hsa-miR-941, hsa-miR-942-5p, hsa-miR-943, hsa-miR-944, hsa-miR-95-5p, hsa-miR-9500,
hsa-miR-96-3p, hsa-miR-96-5p, hsa-miR-98-3p, hsa-miR-98-5p, hsa-miR-99a-3p, hsa-miR-99a-5p, hsa-miR-99b-3p, hsa-miR-99b-5p
